Set: PMC7373315-pntd.0008470.s010.docx-0-Down-regulated
Species: Homo sapiens
Database: Enrichr library Rummagene signatures
Study: PMC7373315
Set type: gene sets mined from supplementary tables of open-access papers
Resource: https://rummagene.com/

Labelled down (27):
ARHGEF3, BMP4, CCR1, CD300A, DAB2, DLX3, EDNRA, FAM135B, GCNT1, GFI1, HEY2, IRAG2, KLF4, KLHDC8B, LPAR5, LRATD2, MERTK, PDK4, PKDCC, RASD2, RGS4, SESN1, SPRED1, ST8SIA5, TENT5C,
TIPE3, ZNF385B
